nfs1
Homo sapiens, Harmonizome dataset GeneRIF Biological Term Annotations

NFS1 cysteine desulfurase. Iron-sulfur clusters are required for the function of many cellular enzymes. The proteins encoded by this gene supply inorganic sulfur to these clusters by removing the sulfur from cysteine, creating alanine in the process. This gene uses alternate in-frame translation initiation sites to generate mitochondrial forms and cytoplasmic/nuclear forms. Selection of the alternative initiation sites is determined by the cytosolic pH. The encoded proteins belong to the class-V family of pyridoxal phosphate-dependent aminotransferases. Alternatively spliced transcript variants have been described. [provided by RefSeq, Nov 2010] (NCBI Entrez Gene Database, 9054)

Set type: biological term
Association: gene-biological term associations from literature-supported statements describing functions of genes
Measurement: association by literature curation

Genes (7):
FXN HSCB HSPA4 ISCA1 ISCU MOCS3 NFS1
